Organism: Escherichia coli K-12 MG1655
Source: iModulonDB, dataset precise1k
Method: independent component analysis of an RNA expression compendium
Expression variance explained: 0.83%

Member genes:
- caiF (b0034): DNA-binding transcriptional activator CaiF [Transcription]
- leuO (b0076): DNA-binding transcriptional dual regulator LeuO [Transcription]
- yagU (b0287): inner membrane protein that contributes to acid resistance [Function unknown]
- yahD (b0318): ankyrin repeat-containing protein YahD [Function unknown]
- yahN (b0328): putative amino acid exporter [Amino acid transport and metabolism]
- yahO (b0329): DUF1471 domain-containing protein YahO [Function unknown]
- iraP (b0382): anti-adaptor protein for sigma(S) stabilization [Translation, ribosomal structure and biogenesis]
- phoA (b0383): alkaline phosphatase [Inorganic ion transport and metabolism]
- ykiA (b0392): DUF2773 domain-containing protein YkiA [Function unknown]
- maa (b0459): maltose O-acetyltransferase [Function unknown]
- hha (b0460): hemolysin expression modulating protein [Transcription]
- fetA (b0490): putative iron ABC exporter ATP-binding subunit FetA [Inorganic ion transport and metabolism]
- ybcW (b0559): DLP12 prophage; protein YbcW
- ybcY (b0562): DLP12 prophage; putative SAM-dependent methyltransferase YbcY
- mdfA (b0842): multidrug efflux pump MdfA/Na(+):H(+) antiporter/K(+):H(+) antiporter [Amino acid transport and metabolism]
- ybjL (b0847): putative transport protein YbjL [Inorganic ion transport and metabolism]
- ybjM (b0848): putative inner membrane protein [Function unknown]
- aqpZ (b0875): water channel AqpZ [Carbohydrate transport and metabolism]
- ybjD (b0876): DUF2813 domain-containing protein YbjD [Replication, recombination and repair]
- ycaN (b0900): putative LysR-type transcriptional regulator YcaN [Transcription]
- ycaK (b0901): putative NAD(P)H-dependent oxidoreductase YcaK [Function unknown]
- zapC (b0946): cell division protein ZapC [Cell cycle control, cell division, chromosome partitioning]
- cspG (b0990): cold shock protein CspG [Transcription]
- ymdA (b1044): uncharacterized protein YmdA
- ymdB (b1045): 2'-O-acetyl-ADP-ribose deacetylase, regulator of RNase III activity [Function unknown]
- yceI (b1056): protein YceI [Function unknown]
- yceJ (b1057): putative cytochrome b561 [Energy production and conversion]
- bssS (b1060): regulator of biofilm formation [Function unknown]
- bluR (b1162): DNA-binding transcriptional repressor BluR [Transcription]
- bluF (b1163): blue light-responsive regulator of BluR [Signal transduction mechanisms]
- ymgD (b1171): PF16456 family protein YmgD [Function unknown]
- ycgJ (b1177): PF05666 family protein YcgJ [Function unknown]
- chaA (b1216): Na(+)/K(+):H(+) antiporter ChaA [Inorganic ion transport and metabolism]
- chaB (b1217): putative cation transport regulator ChaB [Transcription]
- tdk (b1238): thymidine/deoxyuridine kinase [Nucleotide transport and metabolism]
- kch (b1250): K(+) channel Kch [Inorganic ion transport and metabolism]
- mppA (b1329): murein tripeptide ABC transporter periplasmic binding protein [Amino acid transport and metabolism]
- pinR (b1374): Rac prophage; putative site-specific recombinase [Replication, recombination and repair]
- ydcL (b1431): DUF3313 domain-containing lipoprotein YdcL [Cell wall/membrane/envelope biogenesis]
- dosP (b1489): oxygen-sensing c-di-GMP phosphodiesterase DosP [Signal transduction mechanisms]
- dosC (b1490): diguanylate cyclase DosC [Signal transduction mechanisms]
- dgcZ (b1535): diguanylate cyclase DgcZ [Signal transduction mechanisms]
- hdhA (b1619): 7-alpha-hydroxysteroid dehydrogenase [Lipid transport and metabolism]
- cnu (b1625): H-NS- and StpA-binding protein [Transcription]
- ydiP (b1696): putative DNA-binding transcriptional regulator YdiP [Transcription]
- ppsR (b1703): posphoenolpyruvate synthetase regulatory protein [Nucleotide transport and metabolism]
- spy (b1743): ATP-independent periplasmic chaperone [Cell motility]
- ftnB (b1902): putative ferritin-like protein [Inorganic ion transport and metabolism]
- ftnA (b1905): ferritin iron storage protein [Inorganic ion transport and metabolism]
- yecF (b1915): DUF2594 domain-containing protein YecF [Function unknown]
- hprS (b1968): sensory histidine kinase HprS [Signal transduction mechanisms]
- hprR (b1969): DNA-binding transcriptional dual regulator HprR [Transcription]
- yehR (b2123): DUF1307 domain-containing lipoprotein YehR [Function unknown]
- mepS (b2175): peptidoglycan DD-endopeptidase/peptidoglycan LD-carboxypeptidase [Cell wall/membrane/envelope biogenesis]
- nudI (b2251): pyrimidine deoxynucleotide diphosphatase NudI [Replication, recombination and repair]
- yfdK (b2354): CPS-53 (KpLE1) prophage; putative tail fiber assembly protein YfdK [Function unknown]
- yffB (b2471): putative reductase YffB [Inorganic ion transport and metabolism]
- yfiR (b2603): DUF4154 domain-containing protein YfiR [Function unknown]
- dgcN (b2604): diguanylate cyclase DgcN [Signal transduction mechanisms]
- yfiB (b2605): lipoprotein YfiB [Cell wall/membrane/envelope biogenesis]
- stpA (b2669): DNA-binding transcriptional repressor StpA with RNA chaperone activity [Transcription]
- iap (b2753): alkaline phosphatase isozyme conversion protein [Function unknown]
- casE (b2756): pre-CRISPR RNA endonuclease [Translation, ribosomal structure and biogenesis]
- casD (b2757): type I-E CRISPR system Cascade subunit CasD [Translation, ribosomal structure and biogenesis]
- casC (b2758): type I-E CRISPR system Cascade subunit CasC [Replication, recombination and repair]
- glcA (b2975): glycolate/lactate:H(+) symporter GlcA [Inorganic ion transport and metabolism]
- yhcF (b3219): DUF1120 domain-containing protein YhcF [Cell motility]
- yhdV (b3267): lipoprotein YhdV [Function unknown]
- yhjB (b3520): putative DNA-binding transcriptional regulator YhjB [Transcription]
- bcsQ (b3534): cellulose biosynthesis protein [Cell cycle control, cell division, chromosome partitioning]
- yhjR (b3535): PF10945 family protein YhjR [Function unknown]
- bcsE (b3536): c-di-GMP-binding protein BcsE [Function unknown]
- bcsF (b3537): putative cellulose biosynthesis protein BcsF [Function unknown]
- bcsG (b3538): cellulose phosphoethanolamine transferase [Function unknown]
- pyrE (b3642): orotate phosphoribosyltransferase [Nucleotide transport and metabolism]
- nlpA (b3661): lipoprotein-28 [Cell wall/membrane/envelope biogenesis]
- yihG (b3862): putative acyltransferase YihG [Lipid transport and metabolism]
- yiiS (b3922): DUF406 domain-containing protein YiiS [Function unknown]
- uspD (b3923): universal stress protein D [Signal transduction mechanisms]
- yjbE (b4026): uncharacterized protein YjbE
- crfC (b4109): clamp-binding sister replication fork colocalization protein [Function unknown]
- adiC (b4115): arginine:agmatine antiporter [Amino acid transport and metabolism]
- adiY (b4116): DNA-binding transcriptional activator AdiY [Transcription]
- cadC (b4133): DNA-binding transcriptional activator CadC [Transcription]
- pyrL (b4246): pyrBI operon leader peptide [Nucleotide transport and metabolism]
- yjhD (b4281): KpLE2 phage-like element; surface adhesin E-like protein [Function unknown]
- nanM (b4310): N-acetylneuraminate mutarotase [Cell wall/membrane/envelope biogenesis]
- yjiT (b4342): putative uncharacterized protein YjiT [Cell cycle control, cell division, chromosome partitioning]
- bglJ (b4366): DNA-binding transcriptional regulator BglJ [Transcription]
- ydbA (b4492): putative outer membrane protein, N-terminal fragment [Intracellular trafficking, secretion, and vesicular transport]
- gnsA (b4517): putative phosphatidylethanolamine synthesis regulator GnsA [Function unknown]
- ymiA (b4522): uncharacterized protein YmiA
- yciX (b4523): uncharacterized protein YciX
- yicS (b4555): uncharacterized protein YicS
- yjhZ (b4657): KpLE2 phage-like element; putative acetyltransferase YjhZ [Translation, ribosomal structure and biogenesis]

iModulon: Cellulose iModulon
Function: Cellulose biosynthesis; biofilm formation; membrane/periplasmic proteins
Category: Uncharacterized
